abnormality of brain morphology
Homo sapiens, Harmonizome dataset GWASdb SNP-Phenotype Associations

A structural abnormality of the brain, which has as its parts the forebrain, midbrain, and hindbrain. (Human Phenotype Ontology, HP_0012443)

Link: http://jjwanglab.org/gwasdb/gwasdb2/gwasdb2/go_trait/HP:0012443
Set type: phenotype
Association: gene-phenotype associations by manual GWAS curation
Measurement: genetic association by data aggregation from genome-wide association and other genetic association studies

Genes (724):
KCTD8, GRM7, RETREG1, CDH4, CYP19A1, TRIM65, CDKN2B-AS1, HLA-DRA, TRIM47, NOTCH4, HLA-DPA1, PDE8B, MPDU1, CNNM2, SENP3, CNTNAP2, GMDS, WBP2, WNT16, FAM3C, SOX5, PTGDR, CDH13, ZFHX3, STAT4,
TNPO3, PDCD11, AGER, SETBP1, LOC100128714, ALDH2, FBF1, MRPL38, HDAC9, CP, NT5C2, PMF1, UNC13D, TNR, COL25A1, RBMS3, CARMIL1, MACROD2, MTHFD1, ACOX1, CDKAL1, AMZ2P1, CALHM1, PRDM16, TRPM1,
ARMC9, PPP1R36, PSORS1C1, PTPRD, CHL1, CPED1, LEPROTL1, FOXP2, XPNPEP1, PITRM1, BCAN, ESRRG, IGSF21, KIRREL3, LOC285692, DHX57, MAP3K1, GEMIN6, APBB2, DLG2, STARD13, GNG12, SLC25A44, TNXB, CNTN4,
CD247, ICA1L, GNA13, CACNA2D1, DPP10, KCNK2, KIAA1549, NCOA2, TMEM181, CALCRL, PPM1H, GNL3, TNIP1, FHOD3, PTPRZ1, ARNT2, ASIC2, PCGF6, GPCPD1, ARHGAP24, HLA-DPB1, MYO6, PRKAB1, COLGALT2, SH3PXD2A,
CARF, SRSF7, LRRTM4, AK9, EFEMP1, GALM, WASF3, RHBDD1, EDNRA, RNF213, LRRC4C, ADCY2, BCAT1, AGBL1, NPAS3, BOLL, GYS1, ABLIM1, CELSR1, KCNK17, SPTB, KCNIP4, ADGRB3, CADPS2, IL1R2,
CNTN5, FRMD4A, FMNL2, ZNF618, HSPA1L, SYNE3, TGFBR2, WDR41, SOBP, DOCK1, PLCB1, WHR1, NFIB, GPC5, PRKG1, FGD4, ARL6IP6, HLA-DQB2, ARHGEF10, SLC5A4, PAPPA2, SPAG16, CACNB2, TENM4, PHF20L1,
PRKCH, ACSL1, SPSB4, MSH5, IMPA2, GLDN, ABHD2, UBE2Z, GRB10, ADGB, FLVCR1, TG, NUDT14, NAA40, TSBP1, EEF1DP3, CFAP263, CIMAP2, GPC6, PREX1, VPS37A, ADAMTS18, NR6A1, ADAMTS9-AS2, A2ML1,
PDGFRL, ATP8B1, LRCH1, PRRC2A, MAST4, MEF2C, TRAPPC11, CNTNAP5, ADAMTS12, BET1L, CELA2A, AFG2A, RYR2, GALNT18, FTO, SLC9A9, TMEM196, CAMK2D, EPS15L1, KCNMA1, MINDY4, ZNF532, NCAM1, TMPRSS15, GPATCH2L,
SH3TC2, COL8A1, TLE1, HCN4, SYNE1, DOCK4, DSCAML1, UGGT2, TMEFF2, RAC2, CRBN, LPP, OPCML, C8orf34, PTPRT, ADCY8, STXBP6, FNDC3B, HACE1, CUBN, LUZP2, TMEM71, ADAMTS2, ZFPM1, EXOC4,
UMODL1, CCDC3, SLC18A1, PPARGC1B, PRMT8, TPTE2P1, ADAM17, PUM3, ZNF366, SGK1, SLC5A9, HEATR5B, BTLA, ANO3, NIN, LINC00474, CHRM2, RHBG, CDH18, DYSF, ZNF534, NLRP9, BCAS3, RGS13, SLC2A5,
CREB3L2, PICALM, AGMO, AKT3, ANO10, CYP2R1, CYP4Z2P, SHB, ESR2, PLPP4, SMAD3, SYN2, PPT2, DGCR2, CNDP2, GALNT14, PZP, MCC, DGKQ, PHACTR1, ASAP1, HHAT, NWD1, DRC8, ANO6,
ELK3, UGT1A10, FAM120A2P, GAD2, OTOG, ZNF423, VAMP3, SLIT3, CYP4B1, GLIS1, BCL2L2, CSMD3, CALM1, ITGA9, UBA2, ZNF804B, SULF1, GALNT17, RBM20, PDZD2, PIKFYVE, PCNX2, CSMD1, MAP4K3, CTDSPL,
DACT3, APLNR, DNAH9, LOC100288728, HTR4, ACAN, TGFA, SAMD12, GRID1, ARHGAP44, HEPACAM2, NAV2, SEMA5A, ZNF555, CARINH, NKAIN3, CACNA1E, ARHGEF11, HMGA2, UBA6, CAMTA1, TBC1D8, IGSF5, HS2ST1, EGLN3,
RBFOX1, GLRX3, LOC399715, ST6GALNAC3, STK32B, TTC1, SEMA6B, IRF8, THRB, SFSWAP, TMEM165, MELTF, MAGI1, MYO7B, PIGR, CEP164, CD38, MBL2, PRR5L, TRIM67, CHSY3, MSH2, TGM6, DTNBP1, FAM241B,
ROBO1, PLA2G4C, NGEF, ST6GAL2, TSPAN16, RNF144B, PKNOX1, IRAK2, VPS50, ARSJ, SLC25A37, GYS2, NOL10, JAKMIP2, HUNK, CHODL, FHIT, SEMA3D, ERCC6, TBC1D20, LARGE1, C1QB, ERI3, CASC15, SPEG,
SUSD3, CETP, KRT82, ARHGAP6, FBXO32, LY6E, LOC100505841, DRD2, HPGDS, TYW1B, ABCA9, BFSP1, SEMA6D, LRFN2, PMEL, NUDCD1, SNRPN, MYO16, FGF17, CD44, PLXNA2, LIMS2, PSD3, OR6X1, RNF144A,
TRIM8, IL21R, EHF, NLRP1, LOC645949, BRINP3, OSBPL8, HDC, SUPT3H, ADAMTS16, GOLM2, NOL4, COBLL1, NSMCE2, PLA2R1, TMEM87A, SCG2, ZNF23, STARD9, IL17RB, ATXN1, PPP1R16B, DOK6, ADSS2, NRG1,
KRT83, CHORDC1, CARS1, GCLC, TRPC4, STX8, LOC646730, KDM4C, CDAN1, PIGL, SLIT2, UPK1B, IL12RB2, DAAM1, NOC3L, EEPD1, SLCO3A1, UNQ6494, PIP4K2A, PID1, TEX41, RYR3, BAZ1A, ITPR3, SLC35F3,
ANG, JAG2, ITGA6, RRM1, CCDC7, CD226, PLCE1, PITPNC1, SLC8B1, NAP1L4, TPCN1, AK5, GATA2, SIM1, PON2, TEAD3, METTL16, DTL, TTLL8, AOPEP, CCDC102A, ADAMTS13, PDGFB, KCNQ3, MINDY2,
CNOT12, TMEM105, AKAP5, BACH2, WDR72, LIMCH1, GUCY2D, NAALADL2, INTS7, HPSE2, TAFA2, NTM, SPHKAP, CNNM1, ACADSB, HMCN1, NRG2, ITGB1, PCSK2, EBF1, BCKDHB, DCLK1, AMPH, KRT85, ITPRID1,
FCHSD2, PAFAH2, NUDT1, SSBP3, TRABD2A, MTHFD1L, PIK3C2G, ZBTB1, ATP2A3, TET3, GATA6, TBX18, ITGB6, SHF, SPTY2D1, HLF, PTH2R, NME7, NINJ2, APC, ENOX1, GRM5, NEK6, CERKL, CCDC125,
SLC4A4, MBD5, TBC1D1, PHF21A, TSPAN18, HIVEP3, GPR156, PDE4B, LLGL2, ADAMTS17, ACTR1B, SERINC5, CDK14, RPA1, RAB20, SEL1L2, MAP3K20, PALLD, CTTN, BIN1, KCNB1, NBEA, ERC2, PDS5A, PAN3,
NEB, MFSD12, BLZF1, LRP1B, LGALS9, SRP19, PIEZO1, LHCGR, ZNF264, RIF1, PHACTR2, NKAIN2, ATP8B4, LSP1, LPAL2, RIN2, NDUFS7, CDK2, CMTM8, HS3ST4, TSEN15, SRGAP3, ANKRD33B, RORA, LRIG1,
GPSM3, RUNX1, RALYL, HS6ST3, PSMF1, COBL, DLGAP1, TCERG1L, MGST2, OR52H1, PDZRN4, CAPN3, TEX101, CACNA2D3, ELOVL7, ARK2C, XKR4, SLC35D4, GRIA1, ZC2HC1B, MDS2, ADGRL3, SNX10, MEIS2, ANXA13,
GNAL, STEAP1B, TGFBR3, CRAMP1, ZFYVE28, ANKRD6, SHISA6, MICAL2, SLC9A2, L3MBTL4, PANK3, OR1D2, DCDC2, CTBP2, GALNT12, MED16, TBC1D16, TAF4, ERN1, CORIN, MYOC, CABLES1, STX2, PDK1, CAMK2G,
ADAMTS6, ATP6V1G1, TAF5L, CA10, HHLA2, TESPA1, KCNH1, GARIN1B, RMDN2, DMGDH, LNX1, ACAT1, SDC2, RNF8, NRXN3, FLJ40288, NFIC, NALF1, RBM47, RAP1GAP2, LHFPL3, TRPM3, CXADR, CCDC60, PLCG2,
USP49, ZDHHC13, RBBP5, BMP8A, UBASH3B, SYN3, ZC3H6, EXOSC3, LTBP1, TMEM245, DHX29, MYO3A, DACH1, TSPOAP1, FRMPD1, FMN2, KCNH5, CHN2, SLC12A2, TTLL9, SDK1, RAB5B, LOC441167, CENPF, KIF26B,
ADARB2, ATP2B2, KLB, CCDC102B, SH3BP1, ZNF804A, MSRA, SNX29, TNFAIP1, DAP, ADD1, DNAH5, PTPRM, FLT4, PAPSS1, DTNB, NOM1, SENP7, SGCD, GLB1, CACNA1C, GLRA1, ACSM5, CCDC40, THSD7B,
GRIK4, PTCH1, SMARCA2, VIT, FBXO10, FTSJ3, PSMC5, SGPP2, ATP10A, FBXO5, PROX1, BAG3, TEK, AOC3, EPHB1, SACM1L, C4orf51, BIVM, PDE11A, HERC2P10, EFCAB11, LDB2, SLC24A2, DNAH12
